Organism: Danio rerio
Source: ZFIN single-gene phenotypes, by affected structure or process (part 5 of 15)
Aspect: zebrafish anatomy
Further genes annotated only to more specific terms: 4075

Genes whose perturbation gives this phenotype, continued:
- alkbh3: (decreased amount) AB + MO1-alkbh3 ZDB-PUB-220315-7
- chn1: (decreased amount) AB + MO3-chn1 ZDB-PUB-210629-1
- epb41b: (viability) epb41b<tm303c/tm303c> ZDB-PUB-970210-27; (lethal (sensu genetics)) epb41b<tm303c/tm303c> ZDB-PUB-060503-2
- mettl3 (methyltransferase like 3): (brood viability) mettl3<ihb306/ihb306> (AB) ZDB-PUB-171204-45; (increased amount) TU + MO1-mettl3 ZDB-PUB-170905-1; (dead) mettl3<ihb306/ihb306> (AB) ZDB-PUB-171204-45; 17 more
- poc5: (dead) AB + MO2-poc5 ZDB-PUB-150203-2
- h3-3a: (lacks all parts of type mandibular arch skeleton) h3f3a<db1092/db1092> ZDB-PUB-201208-7
- rab5b: (anterior-posterior axis curved) WT + MO1-rab5b + MO4-tp53 ZDB-PUB-141206-3; (anterior-posterior axis curved) WT + MO1-rab5b ZDB-PUB-141206-3; (anterior-posterior axis decreased length) WT + MO1-rab5b + MO4-tp53 ZDB-PUB-141206-3; 1 more
- nsfa (N-ethylmaleimide-sensitive factor a): (increased length) nsfa<st53/st53> ZDB-PUB-090629-25; (lethal (sensu genetics)) nsfa<s364/s364> ZDB-PUB-090629-25; (immobile) nsfa<s364/s364> ZDB-PUB-090629-25
- myh7l: (viability) myh7l<xu093/+> ZDB-PUB-211224-12; (decreased amount) myh7l<xu093/xu093> ZDB-PUB-211224-12; (viability) myh7l<xu093/xu093> ZDB-PUB-211224-12; 2 more
- unm_tft131: (dead) unm_tft131<tft131/tft131> (AB) ZDB-PUB-110119-23
- ak2: (dead) ak2<hg14/hg14> ZDB-PUB-191116-6; (decreased life span) ak2<hg16/hg16> ZDB-PUB-191116-6; (decreased life span) ak2<hg14/hg14> ZDB-PUB-191116-6
- otub1a: (decreased size) AB + MO1-otub1a ZDB-PUB-100105-30
- pde4dip: (visual behavior process quality) AB/TL + MO2-pde4dip ZDB-PUB-211104-4; (auditory behavior process quality) AB/TL + MO2-pde4dip ZDB-PUB-211104-4; (visual behavior process quality) AB/TL + MO1-pde4dip ZDB-PUB-211104-4; 1 more
- ddx55: (atrophied) ddx55<hi215Tg/hi215Tg> ZDB-PUB-040708-1
- sytl2b: (decreased amount) la116Tg + CRISPR1-sytl2b ZDB-PUB-210416-1
- sdcbp2: (dead) AB + MO1-sdcbp2 ZDB-PUB-120314-11
- ptpn6: (dead) ptpn6<hu12408/hu12408> (TL) ZDB-PUB-230117-7; (absent) ptpn6<hu12408/hu12408> (TL) ZDB-PUB-230117-7; (increased amount) ptpn6<hu12408/hu12408> (TL) ZDB-PUB-230117-7; 1 more
- pgr: (female sterile) pgr<ecu3/ecu3> (TU) ZDB-PUB-150409-2; (female sterile) pgr<ecu2/ecu2> (TU) ZDB-PUB-150409-2; (increased weight) pgr<zf723/zf723> (AB) ZDB-PUB-160624-9; 2 more
- nop58: (shape) nop58<hi3118Tg> ZDB-PUB-060503-2
- mrap2a: (decreased length) TL + MO2-mrap2a ZDB-PUB-130805-10; (decreased length) TL + MO1-mrap2a ZDB-PUB-130805-10
- tnksa: (increased amount) WT + MO2-tnksa ZDB-PUB-150715-4
- unm_m358: (shape) unm_m358<m358> (AB) ZDB-PUB-060503-2; (bent) unm_m358<m358> (AB) ZDB-PUB-060503-2
- adar: (dead) adar<waw104/waw104> (AB) ZDB-PUB-220922-9; (decreased life span) adar<waw104/waw104> (AB) ZDB-PUB-220922-9
- foxa2: (lethal (sensu genetics)) foxa2<tv53a/tv53a> ZDB-PUB-060503-2; (viability) foxa2<tv53a/tv53a> ZDB-PUB-970210-11
- rigi: (decreased amount) AB + MO2-rigi ZDB-PUB-220520-14
- chst6: (decreased amount) chst6<ibg3/ibg3> (AB) ZDB-PUB-241207-2; (decreased amount) chst6<ibg2/ibg2> (AB) ZDB-PUB-241207-2; (decreased amount) chst6<ibg1/ibg1> (AB) ZDB-PUB-241207-2
- uts2r3: (increased amount) uts2r3<mhn5/mhn5> ZDB-PUB-230204-19
- dul: (lethal (sensu genetics)) dul<tu45/tu45> ZDB-PUB-060503-2; (viability) dul<tu45/tu45> ZDB-PUB-970210-16
- snrpc: (curved dorsal) snrpc<hi1371Tg/hi1371Tg> ZDB-PUB-020521-9; (circling) snrpc<hi1371Tg/hi1371Tg> ZDB-PUB-020521-9; (decreased pigmentation) snrpc<hi1371Tg/hi1371Tg> ZDB-PUB-110511-10
- rbp4: (lethal (sensu genetics)) WT + MO1-rbp4 ZDB-PUB-071023-20
- tbx5b: (posterior region increased amount) AB + MO1-tbx5b ZDB-PUB-181212-15; (anterior side decreased amount) AB + MO1-tbx5b ZDB-PUB-181212-15; (dead) AB + MO1-tbx5b ZDB-PUB-181212-15; 2 more
- iars1: (viability) WT + MO2-iars1 ZDB-PUB-170125-12; (decreased size) iars1<y68/y68> ZDB-PUB-160130-9; (viability) WT + MO3-iars1 ZDB-PUB-170125-12; 3 more
- usp44: (decreased size) AB + MO1-usp44 ZDB-PUB-100105-30
- unm_ts37: (quality) unm_ts37<ts37> ZDB-PUB-060503-2
- ful: (lethal (sensu genetics)) ful<tq279/tq279> ZDB-PUB-060503-2; (shape) ful<m157/m157> (AB) ZDB-PUB-060503-2; (lethal (sensu genetics)) ful<m157/m157> (AB) ZDB-PUB-060503-2; 2 more
- cyp11a1.2: (visually-mediated background adaptation decreased process quality) cyp11a1.2<sh565/sh565> ZDB-PUB-191108-25; (male with DSD) cyp11a1.2<ihb317/ihb317> (AB) ZDB-PUB-211222-9; (11-Ketoandrosterone decreased amount) cyp11a1.2<ihb317/ihb317> (AB) ZDB-PUB-211222-9; 15 more
- sat1b: (decreased amount) WT + MO3-sat1b ZDB-PUB-250310-2
- unm_tt249: (decreased length) unm_tt249<tt249> ZDB-PUB-060503-2; (decreased length) unm_tt249<tt249/tt249> ZDB-PUB-970210-32
- nmu: (decreased length) nmu<ct810/ct810> ZDB-PUB-160219-7; (decreased weight) nmu<ct810/ct810> ZDB-PUB-160219-7
- taf1a: (decreased life span) taf1a<xu076/xu076> ZDB-PUB-170505-2; (dead) taf1a<xu076/xu076> ZDB-PUB-170505-2
- unm_b1074: (decreased length) unm_b1074<b1074/b1074> ZDB-PUB-061227-7
- clx: (viability) clx<tj244/tj244> ZDB-PUB-970210-33; (lethal (sensu genetics)) clx<tj244/tj244> ZDB-PUB-060503-2; (decreased behavioural activity) clx<tj244/tj244> ZDB-PUB-970210-34; 1 more
- dpm2: (dead) AB + MO2-dpm2 ZDB-PUB-160614-13; (nucleus apoptotic) AB + MO2-dpm2 ZDB-PUB-160614-13; (decreased amount) AB + MO2-dpm2 ZDB-PUB-160614-13
- colec12: (anterior-posterior axis decreased length) WT + MO2-colec12 ZDB-PUB-111027-18
- kank3 (KN motif and ankyrin repeat domains 3): (malformed) WT + MO1-kank3 ZDB-PUB-120306-19
- ahi1: (anatomical axis curved) AB/TU + MO1-ahi1 ZDB-PUB-150127-15; (lacks all parts of type swim bladder) ahi1<lri46/lri46> ZDB-PUB-170125-1; (anterior-posterior axis curved) AB + CRISPR1-ahi1 ZDB-PUB-190406-12; 1 more
- cybb: (viability) cybb<gl43/gl43> (TU) ZDB-PUB-240503-8; (viability) cybb<gl43/+> (TU) ZDB-PUB-240503-8
- tgfbr3: (morphology) tgfbr3<una202/una202>; y1Tg + MO2-tgfbr3 ZDB-PUB-210707-9; (decreased size) y1Tg + MO2-tgfbr3 ZDB-PUB-150716-3; (shape) y1Tg + MO2-tgfbr3 ZDB-PUB-150716-3; 5 more
- lgi1a: (decreased size) TU + MO2-lgi1a ZDB-PUB-100910-37
- shy: (shape) shy<tf214a> ZDB-PUB-060503-2; (shape) shy<tf214a/tf214a> ZDB-PUB-970210-25
- aldoaa: (pigmented) WT + MO1-aldoaa ZDB-PUB-120510-20
- hoxb7a (homeobox B7a): (decreased pigmentation) AB + MO1-hoxb7a ZDB-PUB-150108-5
- chrne (cholinergic receptor, nicotinic, epsilon): (increased amount) chrne<omc2/omc2> ZDB-PUB-200422-108
- drb: (shape) drb<m759> (AB) ZDB-PUB-060503-2; (decreased length) drb<m759> (AB) ZDB-PUB-060503-2; (anterior-posterior axis decreased length) drb<m759/m759> (AB) ZDB-PUB-970210-10
- ptenb: (decreased length) AB/TU + MO1-ptenb ZDB-PUB-110518-6; (decreased length) AB/TU + MO2-ptenb ZDB-PUB-110518-6
- dim: (lethal (sensu genetics)) dim<te214/te214> ZDB-PUB-060503-2; (viability) dim<te214/te214> ZDB-PUB-970210-32
- gba2: (absent) gba2<zf3253/zf3253> (AB/TL) ZDB-PUB-190929-10; (glucosylceramide increased amount) gba2<zf3253/zf3253> (AB/TL) ZDB-PUB-190929-10; (cholesteryl beta-D-glucoside decreased amount) gba2<zf3253/zf3253> (AB/TL) ZDB-PUB-190929-10; 1 more
- uxt: (increased amount) AB + MO2-uxt ZDB-PUB-150127-13; (decreased amount) AB + MO2-uxt ZDB-PUB-150127-13; (decreased pigmentation) AB + MO2-uxt ZDB-PUB-150127-13
- ap1s1: (decreased size) WT + MO1-ap1s1 ZDB-PUB-081217-12
- fam168b (family with sequence similarity 168 member B): (partially ventralized) WT + MO1-fam168b ZDB-PUB-200804-7; (decreased length) WT + MO1-fam168b ZDB-PUB-200804-7; (decreased amount) WT + MO1-fam168b ZDB-PUB-200804-7; 1 more
- slc37a2: (absent) slc37a2<t30301/t30301> ZDB-PUB-190319-1; (absent) slc37a2<t30913/t30913> ZDB-PUB-190319-1
- pax9: (decreased amount) pax9<zf3502/zf3502> ZDB-PUB-201202-10
- lcp1: (viability) lcp1<ud2/ud2> ZDB-PUB-180103-8; (absent) lcp1<ud3/ud3> ZDB-PUB-180103-8; (absent) lcp1<ud1/ud1> ZDB-PUB-180103-8; 3 more
- sfxn1: (decreased amount) AB + MO1-sfxn1 ZDB-PUB-210202-26; (decreased amount) sfxn1<hzu201/hzu201> (AB) ZDB-PUB-210202-26
- rpl12: (Lymphoid neoplasms neoplastic, malignant) rpl12<hi3076Tg/+> (AB/TU) ZDB-PUB-090106-5; (shape) rpl12<hi3076Tg> ZDB-PUB-060503-2; (viability) rpl12<hi3076Tg/hi3076Tg> ZDB-PUB-040708-1
- thsd7aa: (decreased amount) AB + MO1-thsd7aa ZDB-PUB-160804-9
- taf5: (decreased amount) taf5<stl325/stl325> ZDB-PUB-231002-109; (decreased amount) taf5<stl852/stl852> ZDB-PUB-231002-109; (dead) taf5<stl852/stl852> ZDB-PUB-231002-109; 1 more
- pde6c: (decreased amount) WT + MO1-pde6c ZDB-PUB-170818-3
- cacna1ab: (viability) cacna1ab<tb204a/tb204a> ZDB-PUB-970210-34; (decreased mobility) cacna1ab<tb204a/tb204a> ZDB-PUB-970210-34
- cc2d1a: (deformed) cc2d1a<phk1/phk1> ZDB-PUB-201120-142; (deformed) WT + TALEN1-cc2d1a ZDB-PUB-201120-142
- dnmt3ab: (angular velocity) dnmt3ab<cy54/cy54> ZDB-PUB-201120-86; (swimming increased rate) dnmt3ab<cy54/cy54> ZDB-PUB-201120-86; (exploration behavior decreased occurrence) dnmt3ab<cy54/cy54> ZDB-PUB-201120-86; 4 more
- ddrgk1: (decreased amount) WT + MO1-ddrgk1 ZDB-PUB-170307-5
- unm_tj20c: (uncoordinated) unm_tj20c<tj20c/tj20c> ZDB-PUB-970210-19; (viability) unm_tj20c<tj20c/tj20c> ZDB-PUB-970210-19
- sigmar1 (sigma receptor chaperone 1): (decreased amount) sigmar1<f19/f19> ZDB-PUB-211025-40; (increased amount) sigmar1<f19/f19> ZDB-PUB-211025-40; (decreased amount) sigmar1<f20/f20> ZDB-PUB-160531-3; 1 more
- hey2: (increased amount) hey2<hsc25/hsc25> ZDB-PUB-181026-14
- depdc1b: (deformed) WT + MO1-depdc1b ZDB-PUB-141203-28; (ovate) WT + MO1-depdc1b ZDB-PUB-141203-28
- sumf1: (macrophage increased amount) sumf1<la015919Tg/la015919Tg> (TL) ZDB-PUB-220622-49; (cerebroside-sulfatase activity absent process) sumf1<la015919Tg/la015919Tg> (TL) ZDB-PUB-220622-49; (N-acetylgalactosamine-6-sulfatase activity absent process) sumf1<la015919Tg/la015919Tg> (TL) ZDB-PUB-220622-49; 7 more
- fgfr2: (decreased amount) fgfr2<sa10729/sa10729> ZDB-PUB-221130-2; (decreased amount) fgfr2<sa10729/+> ZDB-PUB-221130-2; (decreased amount) fgfr2<uc64/uc64> ZDB-PUB-190609-4
- wnt4b: (mitotic cell cycle process quality) WT + MO1-wnt4b + MO2-wnt4b ZDB-PUB-140513-391; (cell population proliferation increased process quality) WT + MO1-wnt4b + MO2-wnt4b ZDB-PUB-140513-391
- unm_m203: (shape) unm_m203<m203> (AB) ZDB-PUB-060503-2
- sin3b: (decreased speed) sin3b<sbu65/sbu65> ZDB-PUB-170830-2; (decreased behavioural activity) sin3b<sbu65/sbu65> ZDB-PUB-170830-2; (swimming decreased duration) sin3b<sbu65/sbu65> ZDB-PUB-170830-2; 1 more
- got2a: (viability) WT + MO1-got2a ZDB-PUB-190820-6; (curved) WT + MO1-got2a ZDB-PUB-190820-6
- unm_tw220b: (necrotic) unm_tw220b<tw220b> ZDB-PUB-060503-2
- slit3: (increased amount) slit3<sa1569/sa1569> ZDB-PUB-200403-175; (increased amount) slit3<sa1569/+> ZDB-PUB-200403-175
- ints1: (dead) ints1<tlv13/tlv13> ZDB-PUB-240828-5; (dead) ints1<tlv14/tlv14> ZDB-PUB-240828-5; (decreased amount) ints1<s4002b/+>; ints1<s4002a/+> ZDB-PUB-190110-2
- ngs: (decreased length) ngs<la835-2Tg/la835-2Tg> ZDB-PUB-121121-35
- cdh11: (decreased length) WT + MO2-cdh11 ZDB-PUB-090716-3
- abcb10: (hemin decreased amount) cz3325Tg + MO2-abcb10 ZDB-PUB-170817-13; (hemin decreased amount) cz3325Tg + MO1-abcb10 ZDB-PUB-170817-13
- usp48: (decreased size) AB + CRISPR1-usp48 ZDB-PUB-210602-5; (decreased size) AB + MO1-usp48 ZDB-PUB-100105-30
- lmod1a: (decreased amount) lmod1a<zf4022/zf4022> ZDB-PUB-240815-10
- dgcr8: (decreased size) dgcr8<zf1064/zf1064> ZDB-PUB-170223-3; (decreased life span) dgcr8<zf1064/zf1064> ZDB-PUB-170223-3
- tbx20: (dead) tbx20<m245/m245> ZDB-PUB-161203-6
- slc25a1a: (mitochondrial chromosome decreased amount) WT + MO1-slc25a1a ZDB-PUB-121105-10; (dead) WT + MO1-slc25a1a ZDB-PUB-121105-10
- slbp: (increased amount) slbp<ty77e/ty77e> ZDB-PUB-190130-16; (shape) slbp<ty77e/ty77e> ZDB-PUB-060503-2; (lethal (sensu genetics)) slbp<ty77e/ty77e> ZDB-PUB-060503-2; 3 more
- dnd1: (sterile) pu5Tg + MO1-dnd1 ZDB-PUB-151030-11
- lrrc8ab: (decreased amount) AB + MO1-lrrc8ab ZDB-PUB-200118-1; (increased amount) AB + MO1-lrrc8ab ZDB-PUB-200118-1
- tpm3: (decreased amount) WT + CRISPR1-tpm3 ZDB-PUB-170905-7
- fcho1: (wholly dorsalized) AB + MO1-fcho1 ZDB-PUB-120410-13; (oblong) AB + MO1-fcho1 ZDB-PUB-120410-13; (wholly dorsalized) WT + MO1-fcho1 ZDB-PUB-120410-13; 1 more
- sacs: (decreased amount) sacs<irc1/irc1> ZDB-PUB-210828-33; (mitochondrion decreased functionality) sacs<irc1/irc1> ZDB-PUB-210828-33; (increased amount) sacs<irc1/irc1> ZDB-PUB-210828-33; 4 more
- arnt: (cortisol increased amount) arnt<sh544/sh544>; sh144Tg ZDB-PUB-200508-9; (decreased amount) ia21Tg + MO1-arnt ZDB-PUB-170831-6
- gre: (lethal (sensu genetics)) gre<tr219/tr219> ZDB-PUB-060503-2; (viability) gre<tr219/tr219> ZDB-PUB-970210-27
- prl: (potassium(1+) decreased amount) prl<ihb183/ihb183> ZDB-PUB-160105-3; (sodium(1+) decreased amount) prl<ihb183/ihb183> ZDB-PUB-160105-3; (chloride decreased amount) prl<ihb183/ihb183> ZDB-PUB-160105-3; 15 more
- gata5: (lethal (sensu genetics)) gata5<tm236a/tm236a> ZDB-PUB-060503-2; (malformed) WIK + CRISPR4-gata5 ZDB-PUB-220514-8; (malformed) WIK + CRISPR4-gata5 + CRISPR5-gata5 + CRISPR6-gata5 ZDB-PUB-220514-8; 2 more
- dtwd2: (anatomical axis decreased length) WT + MO1-dtwd2 ZDB-PUB-151109-1; (apoptotic) WT + MO1-dtwd2 ZDB-PUB-151109-1
- fbxw7: (increased amount) fbxw7<vu56/vu56> ZDB-PUB-151106-4; (cholesterol biosynthetic process increased occurrence) fbxw7<vu56/vu56> ZDB-PUB-151106-4; (lacks all parts of type dorsal longitudinal anastomotic vessel) s843Tg + MO2-fbxw7 ZDB-PUB-120807-16; 3 more
- lpp: (decreased length) AB + MO1-lpp ZDB-PUB-080630-16; (decreased length) AB + MO2-lpp ZDB-PUB-080630-16
- erbb3b: (malformed) AB + MO2-erbb3b ZDB-PUB-231128-3; (decreased life span) AB + MO2-erbb3b ZDB-PUB-231128-3
- chrnd: (viability) chrnd<ts29/ts29> ZDB-PUB-970210-34; (immobile) chrnd<ts29/ts29> ZDB-PUB-970210-34; (lethal (sensu genetics)) chrnd<tj19d/tj19d> ZDB-PUB-060503-2; 7 more
- tango2: (dead) tango2<zju504/zju504> (AB) ZDB-PUB-221021-1; (absent) tango2<bwg211/bwg211> ZDB-PUB-230814-51; (phosphatidylethanolamine decreased amount) tango2<bwg211/bwg211> ZDB-PUB-230814-51; 7 more
- dscamb: (viability) dscamb<la219/la219> ZDB-PUB-180913-16; (viability) dscamb<la221/la221> ZDB-PUB-180913-16; (viability) dscamb<la222/la222> ZDB-PUB-180913-16; 5 more
- idh1: (has extra parts of type common myeloid progenitor) WT + MO1-idh1 ZDB-PUB-150318-6; (has extra parts of type common myeloid progenitor) WT + TALEN3-idh1 ZDB-PUB-150318-6; (has fewer parts of type neutrophil) WT + TALEN3-idh1 ZDB-PUB-150318-6; 1 more
- prdm16: (viability) y171Tg; y1Tg + MO5-prdm16 + MO6-prdm16 ZDB-PUB-210801-2
- mstna: (decreased amount) mstna<cig1/cig1> ZDB-PUB-171128-12; (decreased life span) mstna<cig1/cig1> ZDB-PUB-171128-12
- wdr43: (viability) wdr43<hi821aTg/hi821aTg> ZDB-PUB-040708-1
- ufm1: (viability) WT + CRISPR1-ufm1 ZDB-PUB-220303-31; (decreased thickness) WT + CRISPR1-ufm1 ZDB-PUB-220303-31; (decreased size) WT + CRISPR1-ufm1 ZDB-PUB-220303-31; 1 more
- smad1: (increased length) WT + MO1-smad1 ZDB-PUB-070907-21; (wholly dorsalized) WT + MO1-smad1 ZDB-PUB-061229-19; (ventralized) WT + MO1-smad1 ZDB-PUB-191127-12
- dhx34 (DExH-box helicase 34): (anterior-posterior axis decreased length) WT + MO2-dhx34 ZDB-PUB-110119-26; (anterior-posterior axis decreased length) WT + MO1-dhx34 ZDB-PUB-110119-26
- nolc1: (reactive oxygen species increased amount) WT + MO3-nolc1 ZDB-PUB-190309-6; (increased amount) WT + MO3-nolc1 ZDB-PUB-161007-1; (decreased amount) WT + MO3-nolc1 ZDB-PUB-190309-6; 2 more
- rela: (decreased amount) TU + MO1-rela ZDB-PUB-180614-17; (viability) C32 + MO2-rela ZDB-PUB-110429-4; (anterior-posterior axis curved) C32 + MO2-rela ZDB-PUB-110429-4; 1 more
- pou1f1: (decreased length) pou1f1<t22072/t22072> ZDB-PUB-060503-2; (decreased length) pou1f1<t21379/t21379> ZDB-PUB-060503-2
- igf2bp3: (gastrulation decreased process quality) igf2bp3<ws001/ws001> (TU) ZDB-PUB-210703-41; (decreased amount) igf2bp3<ws001/ws001> (TU) ZDB-PUB-210703-41; (deformed) igf2bp3<ws001/ws001> (TU) ZDB-PUB-210703-41; 2 more
- bbs10: (anterior-posterior axis decreased length) WT + MO1-bbs10 ZDB-PUB-060412-8; (dorsal side decreased thickness) WT + MO1-bbs10 ZDB-PUB-060412-8; (anterior-posterior axis decreased length) WT + MO1-bbs10 ZDB-PUB-131205-1; 3 more
- hdac6: (increased amount) WT + MO1-hdac6 ZDB-PUB-220803-6
- kl: (calcified) kl<zf3212/zf3212> (TU) ZDB-PUB-190912-13; (decreased weight) kl<zf3212/zf3212> (TU) ZDB-PUB-190912-13; (inflammatory response increased occurrence) kl<zf3212/zf3212> (TU) ZDB-PUB-190912-13; 5 more
- mibp2: (decreased length) WT + MO1-mibp2 + MO2-mibp2 + MO9-tp53 ZDB-PUB-100625-14; (decreased length) WT + MO1-mibp2 + MO2-mibp2 ZDB-PUB-100625-14
- six2b: (increased amount) six2b<bhs1/bhs1> (AB) ZDB-PUB-231112-12; (decreased amount) six2b<bhs1/bhs1> (AB) ZDB-PUB-231112-12
- slc39a7: (dead) WT + MO1-slc39a7 ZDB-PUB-120823-9
- cobll1b (cordon-bleu WH2 repeat protein like 1b): (decreased amount) AB + MO1-cobll1b ZDB-PUB-170227-10
- cenpl: (bent) cenpl<hi3505Tg> ZDB-PUB-060503-2; (viability) cenpl<hi3505Tg/hi3505Tg> ZDB-PUB-040708-1; (necrotic) cenpl<hi3505Tg/hi3505Tg> ZDB-PUB-040708-1; 1 more
- isl2a: (decreased amount) TL + MO4-isl2a + MO5-isl2a ZDB-PUB-170809-12; (decreased life span) isl2a<ca21/ca21> ZDB-PUB-170809-12; (viability) isl2a<ca21/ca21> ZDB-PUB-170809-12; 1 more
- cyp26c1: (retinoic acid increased amount) AB/TL + MO4-cyp26c1 ZDB-PUB-161120-4; (decreased amount) AB/TL + MO4-cyp26c1 ZDB-PUB-161120-4
- pparg: (decreased weight) pparg<ecn6/ecn6> (AB) ZDB-PUB-220419-9; (decreased life span) WT + MO3-pparg ZDB-PUB-191120-7; (ventralized) WT + MO3-pparg ZDB-PUB-191120-7
- znf148: (lethal (sensu genetics)) WT + MO2-znf148 ZDB-PUB-060825-6; (anterior-posterior axis deformed) WT + MO2-znf148 ZDB-PUB-060825-6; (anterior-posterior axis deformed) WT + MO1-znf148 ZDB-PUB-060825-6; 1 more
- ninl: (anterior-posterior axis curved ventral) TL + MO1-ninl ZDB-PUB-151021-4; (anterior-posterior axis increased curvature) WT + MO1-ninl ZDB-PUB-151021-1
- atg7: (bent) AB + MO1-atg7 ZDB-PUB-140321-6; (decreased amount) AB + MO1-atg7 ZDB-PUB-140321-6; (dead) atg7<hza54/hza54> (AB) ZDB-PUB-200229-2; 3 more
- unm_to2a: (viability) unm_to2a<to2a/to2a> ZDB-PUB-970210-9
- hexb: (curved ventral) WT + MO1-hexb + MO2-hexb ZDB-PUB-090429-4
- gjd2b: (increased amount) gjd2b<ncb215/ncb215> (IND) ZDB-PUB-210805-2
- hsf4 (heat shock transcription factor 4): (absent) hsf4<hzu5/hzu5> (AB) ZDB-PUB-171006-4
- stac3 (SH3 and cysteine rich domain 3): (decreased amount) stac3<biu103/biu103> (AB) ZDB-PUB-241127-26; (increased amount) stac3<biu103/biu103> (AB) ZDB-PUB-241127-26; (filamentous actin decreased length) stac3<biu103/biu103> (AB) ZDB-PUB-241127-26; 2 more
- roga: (shape) roga<m85> (AB) ZDB-PUB-060503-2
- wwox: (decreased length) WT + MO1-wwox ZDB-PUB-150205-9
- flvcr1: (dead) WT + MO3-flvcr1 ZDB-PUB-150325-14; (hemoglobin complex decreased amount) WT + MO3-flvcr1 ZDB-PUB-150325-14; (dead) WT + MO1-flvcr1 ZDB-PUB-150325-14
- ezh2: (absent) ezh2<hu5670/+> ZDB-PUB-160506-10; (posterior region increased distribution) ezh2<hu5670/hu5670> ZDB-PUB-160506-10; (increased amount) ezh2<sa1199/sa1199> ZDB-PUB-180223-19; 10 more
- wnt5b: (lethal (sensu genetics)) wnt5b<te1c/te1c> ZDB-PUB-060503-2; (decreased length) wnt5b<te1c/te1c> ZDB-PUB-060503-2; (shape) wnt5b<te1c/te1c> ZDB-PUB-060503-2; 53 more
- ism1: (decreased amount) AB + MO3-ism1 ZDB-PUB-180515-11; (decreased amount) i114Tg + MO3-ism1 ZDB-PUB-180515-11; (decreased amount) ism1<tud180/tud180> ZDB-PUB-201229-42
- tomm70: (decreased amount) WT + MO1-tomm70a ZDB-PUB-170214-312; (decreased amount) WT + MO2-tomm70a ZDB-PUB-170214-312
- unm_tl27: (shape) unm_tl27<tl27> ZDB-PUB-060503-2; (decreased length) unm_tl27<tl27> ZDB-PUB-060503-2
- panx3 (pannexin 3): (anterior-posterior axis increased curvature) WT + MO1-panx3 + MO4-tp53 ZDB-PUB-150718-4
- wnt9b: (decreased amount) AB + MO2-wnt9b ZDB-PUB-151112-9; (lacks all parts of type swim bladder) AB + MO2-wnt9b ZDB-PUB-151112-9; (has fewer parts of type ceratobranchial cartilage) AB + MO2-wnt9b ZDB-PUB-151112-9
- dzip1l: (increased curvature) WT + MO1-dzip1l ZDB-PUB-170523-4
- plt: (cell low brightness) plt<tb216/tb216> ZDB-PUB-970210-5; (necrotic) plt<tb216/tb216> ZDB-PUB-060503-2; (cell spherical) plt<tb216/tb216> ZDB-PUB-970210-5; 1 more
- top2b: (decreased amount) AB + MO2-top2b ZDB-PUB-190615-9; (decreased amount) AB + MO3-top2b ZDB-PUB-190615-9
- larp7: (decreased amount) f1Tg + MO3-larp7 ZDB-PUB-151107-2; (decreased amount) f1Tg + MO2-larp7 ZDB-PUB-151107-2; (increased amount) f1Tg + MO3-larp7 ZDB-PUB-151107-2
- sgsh: (thigmotaxis increased process quality) sgsh<mnu301/mnu301> (TU) ZDB-PUB-210603-38; (locomotory behavior decreased process quality) sgsh<mnu301/mnu301> (TU) ZDB-PUB-210603-38; (thigmotaxis decreased process quality) sgsh<mnu301/mnu301> (TU) ZDB-PUB-210603-38; 5 more
- epob: (decreased amount) WT + MO1-epob ZDB-PUB-190828-5
- gpx4b: (increased amount) gpx4b<ouc1/ouc1> ZDB-PUB-170318-5; (increased amount) gpx4b<ouc1> ZDB-PUB-170318-5; (decreased amount) WT + MO1-gpx4b ZDB-PUB-150901-20; 2 more
- hdac3: (quality) hdac3<hi2786aTg> ZDB-PUB-060503-2
- rbpms2a: (decreased amount) rbpms2a<ae30> (AB) ZDB-PUB-180706-5
- hjv: (undulate) WT + MO2-hjv ZDB-PUB-110207-19; (undulate) WT + MO1-hjv + MO2-hjv ZDB-PUB-110207-19; (undulate) WT + MO1-hjv ZDB-PUB-110207-19
- mfsd2ab: (dead) AB/TU + MO1-mfsd2ab ZDB-PUB-150526-2
- mcm2: (smoothened signaling pathway decreased occurrence) WT + MO4-mcm2 ZDB-PUB-181018-8; (decreased amount) WT + MO4-mcm2 ZDB-PUB-181018-8
- scd: (increased weight) scd<zf3016/zf3016> (AB) ZDB-PUB-220308-14; (decreased length) scd<zf3016/zf3016> (AB) ZDB-PUB-220308-14
- plxna3: (increased weight) WIK + CRISPR1-plxna3 + CRISPR2-plxna3 ZDB-PUB-190122-2; (increased length) WIK + CRISPR1-plxna3 + CRISPR2-plxna3 ZDB-PUB-190122-2
- tnfaip1 (tumor necrosis factor, alpha-induced protein 1 (endothelial)): (decreased amount) tnfaip1<zf4096/zf4096> (TU) ZDB-PUB-230528-44; (increased amount) tnfaip1<zf4096/zf4096> (TU) ZDB-PUB-230528-44; (decreased length) tnfaip1<zf4096/zf4096> (TU) ZDB-PUB-230528-44
- fxn: (viability) WT + MO1-fxn ZDB-PUB-250109-59
- uhrf1: (increased amount) uhrf1<hi272Tg/hi272Tg> ZDB-PUB-170713-9; (decreased life span) uhrf1<hi272Tg> ZDB-PUB-150108-8; (decreased amount) WT + MO1-uhrf1 ZDB-PUB-161215-13; 5 more
- dicer1: (increased amount) dicer1<sa9205/sa9205> ZDB-PUB-190308-12; (dead) dicer1<hu894/hu894> ZDB-PUB-150701-4; (increased amount) WT + MO1-dicer1 ZDB-PUB-190308-12; 9 more
- cct2: (bent) cct2<zf3018/zf3018> ZDB-PUB-180223-27
- rhs: (increased amount) rhs<t30505/t30505> ZDB-PUB-210928-19
- nos2b (nitric oxide synthase 2b, inducible): (decreased amount) nos2b<sou2/sou2> (AB) ZDB-PUB-201120-152; (swimming behavior increased process quality) nos2b<sou2/sou2> (AB) ZDB-PUB-201120-152
- cnnm2b (cyclin and CBS domain divalent metal cation transport mediator 2b): (decreased amount) AB + MO2-cnnm2b ZDB-PUB-201002-190; (increased amount) AB + MO2-cnnm2b ZDB-PUB-201002-190
- fgf2: (lethal (sensu genetics)) WT + MO1-fgf2 ZDB-PUB-100420-39
- ser: (lethal (sensu genetics)) ser<tk18/tk18> ZDB-PUB-060503-2
- sox32: (lacks all parts of type endoderm) rw0Tg + MO1-sox32 ZDB-PUB-130905-5; (decreased amount) EKW + CRISPR10-sox32 + CRISPR11-sox32 + CRISPR12-sox32 + CRISPR13-sox32 ZDB-PUB-180706-3; (lethal (sensu genetics)) sox32<ta56/ta56> ZDB-PUB-060503-2; 3 more
- uba1: (increased amount) uba1<hg122/hg122>; i114Tg ZDB-PUB-201028-8; (decreased life span) uba1<hg122/hg122>; i114Tg ZDB-PUB-201028-8; (increased amount) uba1<hg121/hg121>; i114Tg ZDB-PUB-201028-8; 5 more
- tln1: (decreased amount) tln1<f102k/f102k> ZDB-PUB-150828-8; (absent) tln1<uq1al/uq1al> ZDB-PUB-221101-11; (decreased amount) tln1<hi3093Tg/hi3093Tg> ZDB-PUB-150828-8; 2 more
- rlim: (morphology) WT + MO1-rlim + MO2-rlim ZDB-PUB-120510-3
- irf2bpl: (increased amount) irf2bpl<uab501/uab501> (AB) ZDB-PUB-220120-6; (decreased length) WT + CRISPR2-irf2bpl + CRISPR3-irf2bpl + CRISPR4-irf2bpl ZDB-PUB-240314-12; (decreased amount) irf2bpl<uab501/uab501> (AB) ZDB-PUB-220120-6
- stx1b (syntaxin 1B): (decreased amount) AB + MO2-stx1b ZDB-PUB-181212-21; (decreased amount) AB + MO1-stx1b ZDB-PUB-181212-21
- tafazzin: (viability) WT + MO1-tafazzin ZDB-PUB-060703-2; (lacks all parts of type heart) WT + MO3-tafazzin ZDB-PUB-060703-2; (lacks all parts of type head) WT + MO3-tafazzin ZDB-PUB-060703-2; 1 more
- crispld2: (increased amount) WT + MO3-crispld2 ZDB-PUB-150825-57; (decreased life span) WT + MO3-crispld2 ZDB-PUB-120815-13; (increased amount) WT + MO3-crispld2 ZDB-PUB-180615-5; 3 more
- cdc20: (lethal (sensu genetics)) cdc20<tq285/tq285> ZDB-PUB-060503-2; (necrotic) cdc20<ta94/ta94> ZDB-PUB-060503-2; (necrotic) cdc20<tq285/tq285> ZDB-PUB-060503-2; 5 more
- grk3: (decreased length) AB + MO2-grk3 ZDB-PUB-090616-35; (decreased length) WT + MO1-grk3 ZDB-PUB-081001-3; (anterior-posterior axis curved) grk3<i283/i283> ZDB-PUB-160427-5; 1 more
- dnaaf11: (curved ventral) dnaaf11<hi3308Tg/hi3308Tg> (AB/TU) ZDB-PUB-080616-15; (curved ventral) dnaaf11<pd1087/pd1087> ZDB-PUB-131119-2; (wholly dorsalized) AB/TU + MO1-dnaaf11 ZDB-PUB-080616-15; 3 more
- hspa9: (anterior-posterior axis curved dorsal) hspa9<hi3366Tg/hi3366Tg> ZDB-PUB-081029-13
- tmem38b: (decreased length) tmem38b<upv4/upv4> (AB) ZDB-PUB-230210-22
- nfe2l1b: (decreased amount) TL + MO1-nfe2l1b ZDB-PUB-170607-5
- nc.rny1: (dead) WT + MO1-rny1 ZDB-PUB-110803-17
- pdlim7: (semi-lethal (sensu genetics)) WT + MO2-pdlim7 ZDB-PUB-071023-5; (lethal (sensu genetics)) WT + MO1-pdlim7 ZDB-PUB-071023-5
- ccdc88c: (curved ventral) ccdc88c<bu8/bu8> ZDB-PUB-200422-183; (curved ventral) ccdc88c<bu9/bu9> ZDB-PUB-200422-183
- rest (RE1-silencing transcription factor): (decreased fertility) rest<sbu29/sbu29> ZDB-PUB-120907-15; (dead) rest<sbu34/sbu34> ZDB-PUB-120907-15; (semi-viable) rest<sbu34/sbu34> ZDB-PUB-120907-15; 7 more
- hhip: (decreased size) hhip<tc256d/tc256d> ZDB-PUB-050831-3; (decreased size) hhip<tc256d/tc256d> ZDB-PUB-970210-21; (sterile) hhip<hu418b/hu418b> ZDB-PUB-050831-3; 11 more
- prr7: (ventralized) WT + MO1-prr7 ZDB-PUB-171019-21; (ventralized) WT + MO11-tp53 + MO1-prr7 ZDB-PUB-171019-21
- adrb2b (adrenoceptor beta 2, surface b): (curled) WT + MO2-adrb2b ZDB-PUB-110517-4; (swollen) WT + MO1-adrb2b ZDB-PUB-090629-12; (edematous) WT + MO1-adrb2b ZDB-PUB-090629-12
- pou3f1: (decreased amount) WT + MO1-pou3f1 ZDB-PUB-200804-7; (decreased length) WT + MO1-pou3f1 ZDB-PUB-200804-7; (partially ventralized) WT + MO1-pou3f1 ZDB-PUB-200804-7
- ucmab: (decreased length) KOLN + MO2-ucmab ZDB-PUB-110816-20; (decreased length) KOLN + MO1-ucmab ZDB-PUB-110816-20; (lacks parts or has fewer parts of type pharyngeal arch 3-7) KOLN + MO2-ucmab ZDB-PUB-110816-20; 1 more
- spout1: (decreased length) spout1<nu206/nu206> ZDB-PUB-250218-11
- fosab: (anterior-posterior axis increased curvature) WT + MO2-fosab ZDB-PUB-230904-62; (anterior-posterior axis increased curvature) WT + CRISPR1-fosab + CRISPR2-fosab ZDB-PUB-230904-62; (lacks all parts of type swim bladder) WT + CRISPR1-fosab + CRISPR2-fosab ZDB-PUB-230904-62
- ccbe1: (edematous) ccbe1<hu3613/hu3613>; y1Tg ZDB-PUB-090319-10
- rbm8a: (necrotic) rbm8a<oz36/oz36> ZDB-PUB-200606-31; (decreased amount) rbm8a<oz36/oz36> ZDB-PUB-200606-31; (dead) rbm8a<oz36/oz36> ZDB-PUB-200606-31; 3 more
- nrp1a: (curved ventral) WT + MO6-nrp1a ZDB-PUB-111117-15; (curved ventral) WT + MO2-nrp1a ZDB-PUB-111117-15; (decreased amount) nrp1a<sa1485/sa1485> ZDB-PUB-190608-1
- cisha: (increased amount) WT + MO2-cisha ZDB-PUB-140520-13
- abcc6b.2: (dead) WT + MO1-abcc6b.2 ZDB-PUB-100719-4
- hspd1: (absent) hspd1<la026911Tg/la026911Tg> ZDB-PUB-170926-14; (swimming behavior decreased process quality) hspd1<zp7/+> ZDB-PUB-200611-6; (decreased life span) hspd1<zp7/zp7> ZDB-PUB-200611-6; 1 more
- ble: (shape) ble<m696> (AB) ZDB-PUB-060503-2; (curved ventral) ble<m696> (AB) ZDB-PUB-990105-3
- sar1b: (decreased length) AB + MO1-sar1b ZDB-PUB-150107-8
- aurka: (intrinsic apoptotic signaling pathway by p53 class mediator increased occurrence) WT + MO1-aurka ZDB-PUB-130204-4; (decreased life span) WT + MO1-aurka ZDB-PUB-130204-4
- kri1: (ribosome decreased amount) kri1<cas002/cas002> ZDB-PUB-150704-3; (cytosolic large ribosomal subunit increased amount) kri1<cas002/cas002> ZDB-PUB-150704-3; (cytosolic small ribosomal subunit decreased amount) kri1<cas002/cas002> ZDB-PUB-150704-3; 2 more
- adgrv1: (decreased amount) adgrv1<rmc22/rmc22> (AB) ZDB-PUB-230628-53
- unm_tc31: (uncoordinated) unm_tc31<tc31/tc31> ZDB-PUB-970210-19
- unm_tft8: (dead) unm_tft8<tft8/tft8> (AB) ZDB-PUB-110119-23
- gria4a: (increased amount) gria4a<uva43/uva43> ZDB-PUB-210513-3; (increased amount) gria4a<uva43/+> ZDB-PUB-210513-3; (decreased amount) gria4a<uva43/uva43> ZDB-PUB-210513-3
- sox18: (increased amount) WT + MO5-sox18 ZDB-PUB-110713-14
- ddx18: (dead) ddx18<hi1727Tg/+>; zdf11Tg ZDB-PUB-110613-24
- gch1: (dead) gch1<zf3631/zf3631> (AB) ZDB-PUB-211211-8; (dopamine decreased amount) gch1<zf3631/zf3631> (AB) ZDB-PUB-211211-8; (decreased amount) gch1<zf3631/zf3631> (AB) ZDB-PUB-211211-8; 4 more
- kdm6ba: (decreased amount) kdm6ba<b1308/b1308> ZDB-PUB-170405-6

Phenotype: whole organism
Anatomical structure that is an individual member of Danio rerio.
Identifier: ZFA:0001094
Synonyms: multi-cellular organism
Parent terms: is a anatomical structure
Child terms with annotated genes: male organism (192); female organism (191); compound organ (5034); embryonic structure (906); organism subdivision (4720); anatomical system (6111); portion of organism substance (709); cell (3146)
